Organism: Homo sapiens
Source: Human Reference Atlas ASCT+B tables
Organ: kidney
References: PMID:31249312, PMCID:PMC6597610; https://doi.org/10.1038/s41467-019-10861-2; PMID:31689386; https://doi.org/10.1016/j.devcel.2019.10.005; https://doi.org/10.1172/jci.insight.133267

Gene markers (5):
AQP2, AQP3, FXYD4, GATA3, SCNN1G

Protein markers (1):
AQP2

Cell type: Collecting Duct Principal Cell, kidney
Located in: Collecting Duct
